Gene list: gastrointestinal smooth muscle
Species: Homo sapiens
Database: Harmonizome dataset TISSUES Text-mining Tissue Protein Expression Evidence Scores
Set type: tissue
Association: protein-tissue associations from automated text-mining of biomedical literature
Measurement: association by text-mining

Genes (100):
MLN, RBPMS2, ACP6, PROK1, MPRIP, PROK2, SCN5A, DDX52, VIP, PPP1R14A, KCNQ4, MLNR, NPR3, ANO1, CCK, TAC1, RBPMS, MTO1, GUCY2C, NPR1, PPP1R12A, CALD1, MYLK, SMTN, IFITM1,
KCNQ5, PLCB3, TRPC5, SPAG7, MAP4K1, CALM3, CALM2, CALM1, KCNA2, ADCY2, NTS, NMBR, PTHLH, TRPC1, SRF, TAC3, DNAH8, HM13, NPS, AKAP1, TRPM4, CACNA1H, GRK2, MYL12A, PDE3B,
PRKG1, NR1I2, CCKAR, KCNH2, PDE3A, PDE5A, RPS6KA5, GAL, PDGFRA, KCNN3, AKAP13, HTR3A, PHEX, RBMS1, GZMM, CHRM2, TRPM7, NMB, PTH, TRPC4, RGS2, ADCYAP1, KCNJ8, SRC, KCNC1,
PGC, CTH, KNG1, PEBP1, NLE1, HPGD, RBP1, KCNJ2, ADRB3, TRPC7, SMARCA4, SMARCA2, PPY, KCNA1, GAST, NMU, NOS3, MYLK3, SLC25A16, SST, KIT, PNMA2, MYH11, CSK, SUCLG2
